resistance to chemicals: increased (tolnaftate)
Saccharomyces cerevisiae S288C, Saccharomyces Genome Database phenotype annotations

Parent terms: is a resistance to chemicals: increased

Genes whose perturbation gives this phenotype (1):
- TPO1 (polyamine transporter TPO1): null, classical genetics PMID:11342098
